# abnormal body fat mass

Organism: Mus musculus
Source: Mouse Genome Informatics, Mammalian Phenotype annotations of single-gene genotypes

aberrant physical bulk or volume of fat in the whole body

Genes whose perturbation gives this phenotype (6):
- Klb (klotho beta): Klb<tm1.1Akha>/Klb<tm1.1Akha> PMID:23209629
- Lpp (LIM domain containing preferred translocation partner in lipoma): Lpp<tm1b(KOMP)Wtsi>/Lpp<tm1b(KOMP)Wtsi>
- Myoz1 (myozenin 1): Myoz1<tm1b(EUCOMM)Hmgu>/Myoz1<tm1b(EUCOMM)Hmgu>
- Sod1 (superoxide dismutase 1, soluble): Sod1<m1H>/Sod1<m1H> PMID:25468678
- Tlr2 (toll-like receptor 2): Tlr2<tm1Aki>/Tlr2<tm1Aki> PMID:19841034
- Uggt2 (UDP-glucose glycoprotein glucosyltransferase 2): Uggt2<tm1b(KOMP)Wtsi>/Uggt2<tm1b(KOMP)Wtsi>

Further genes annotated to more specific terms (84):
Qrfp, Epm2a, Magel2, Creb3, Ins2, Cldn12, Hmgcs2, Htr2c, Abhd6, Lypd3, Tchp, Dennd5b, Hvf, Mir92b, Tmem18, Plac8, Trp53inp1, mpc290H, Stim1, Lncpint, Mpzl3, Prdx3, mpc81H, Ces2a, Sln,
Fbn1, Nlrp3, Letmd1, C1qtnf1, Dgki, Scube3, Ppp1r3g, Nr2c2, Prkag2, Ppargc1a, Herc2, Trappc9, Gpr101, mpc184H, Chd7, Lepr, Pnliprp1, Pgap4, Notum, Cnot3, Mldhr, mpc286H, Traf2, Ogt, Wars2,
Enho, Tmem68, Apol6, Rps9, Slc16a13, Tbl1xr1, Pomc, Arv1, Mtarc2, G0s2, Gcgr, C1ql4, Otp, Bbs9, Gpr61, Foxa3, Lep, Lpar1, Tg, Calm1, mpc119H, Zbtb22, Itih5, Kmt2d, Sh3pxd2b,
Lpin1, Hsd17b3, mpc185H, Dmd, C1qtnf2, Alkbh7, Pparg, Usp20, Mtmr14

Identifier: MP:0012320
Parent terms: is a abnormal adipose tissue morphology; is a abnormal body composition
Child terms with annotated genes: increased body fat mass (31); decreased body fat mass (53)
